Organism: Homo sapiens
Source: Enrichr library BioPlex 2017
Set type: proteins that physically interact with the named protein or belong to its complex
Resource: http://bioplex.hms.harvard.edu/

Genes (14):
TCEAL1, WDR19, BBS1, IFT122, USP7, WDR35, MYO9B, TYK2, TTC21B, IFTAP, TULP3, IFT140, USP11, SENP8

Gene set: C14orf179
